ZNF354B (zinc finger protein 354B)
Homo sapiens, ChEA3 tissue library, upper GI

Content: genes co-expressed with the factor in samples of this tissue

Co-expressed genes (300):
SACK1A, AC012513.4, WDR74, TAS2R46, AC004022.8, TAS2R19, ZNF638, RIMBP3C, MTRNR2L6, GJA1P1, AC005477.1, RP5-1100E15.4, FCF1P5, WASF1P1, MTND5P30, PCDHGB3, AC097721.1, UTRN, RP11-214K3.5, PRMT1P1, MTND6P5, RBPMSLP, CTAGE3P, RPL7P14, MTRNR2L8,
PHB1P13, RP1-37M3.8, RP11-670N15.2, OR13G1, NARS1P2, RP11-56M3.1, RP11-618N24.1, MTND4P23, OR7E105P, TAS2R15P, TAS2R40, RP11-799D4.1, TEX47, RP11-575G13.2, HMGB4, RP3-467N11.2, TRPS1, KRT20, RP11-665E10.5, SHLD2P2, RP11-290H9.2, MTRNR2L4, IGKV1OR22-1, RP11-263K4.1, USP17L7,
TRANK1, FREM2, AGKP1, RP11-321E2.6, CEACAM18, CLDN24, RP5-837J1.1, OR7E4P, HMGN2P13, CTB-88F18.2, PLCG2, SIGLEC18P, HMGB1P23, RP11-578F21.3, RP11-190A12.7, CENPUP2, CICP5, FAT4, HMGB3P9, RP11-648L3.1, AC007326.9, RP11-284B18.3, GIMAP1-GIMAP5, ADAMTS9, EIF4EP2,
RIPPLY1, PTPN2P1, RP11-163E9.2, RP11-216N14.7, RP11-108M12.2, DST, RP11-330C7.4, RP11-674I16.1, RP11-925D8.3, OR52L2P, MTND3P5, H4C5, TRIM31, RP11-206F17.2, FOSL1P1, RP11-96J15.2, AC019070.1, FGA, FAT1, CTNNB1, IGKV5-2, SAMM50P1, BLTP1, KMT2C, MUC17,
YRDCP2, TBCAP3, HSPA8P4, PTCH2, RNF169, CUL1P1, U51561.1, OR2A12, BIRC6, ASNSP6, PCDHGA4, NHP2P1, MTATP6P15, GAPDHP51, SIRPG, NANOGP5, SYNE2, SACS, IGHV1OR15-3, KRT8P6, HUWE1, AC109344.1, HMGN2P9, NSD1, TLK1P1,
FER1L6, ALMS1, ASH1L, RP11-397J20.1, MTRNR2L11, SLC4A4, RPL30P13, FAT3, PLLP, UBQLN3, MDN1, NOTCH2, KRT8P31, DICER1, RHBDF1P1, TAS2R3, FBN1, RP11-677M14.6, KRT8P1, RP11-342F17.2, SMG1, HECTD1, VPS13B, GOLGA6L17P, MACF1,
IGKV3D-15, HTR1B, RP11-863K10.4, SERPIND1, RANBP2, CTD-2540L5.9, CTB-78O21.1, RELN, KLF17P1, RALGAPA1P1, RP11-767L7.1, PANK3, DDX17, ZNF460, TAS2R31, ALB, RP11-1H15.1, SPTBN1, TAS2R20, POLR3DP1, DOCK1, RNF148, RP11-762B21.5, RPS15AP16, OR10AC1,
HSPA8P15, USP34, FGG, SF3B1, SEC13P1, SGO1P1, CPD, SLC2A3P2, CCND2, ATP2B4, PSMD4P1, SETX, TOP2B, RP11-311B14.1, STAB2, CLTC, CYP3A7, OR7E7P, AC018442.1, LIFR, KRT8P4, BIVM-ERCC5, OR51M1, SLC4A7, IGHV7-81,
AC009133.23, ZSCAN5B, ATF7IP, MED13, USP9X, ARHGEF12, MTRNR2L1, HERC1, H2BC3, A2M, ATM, RNF152P1, PSG3, RP11-1094M14.7, SPINK4, PLA2G12B, RGPD6, VPS13D, EIF4B, RP11-71B7.1, PCNX1, NID2, GBP2, RP11-340I6.6, HNRNPH1,
HMGB3P32, MTATP6P26, CDHR2, LAMC1, NR1I2, ADGRL2, SH3GL1P2, H1-5, GOT2P3, USP17L22, SESN3, SMG1P3, G3BP1, VCAN, RESF1, COL6A6, LRP6, CTNND1, H3C2, LINC00265-3P, DOCK2, OGT, RP11-136F16.2, CHMP4BP1, KIF13B,
BTBD6P1, SERPINA7, SERPINC1, H1-3, MED13L, MIB1, RP11-712B9.6, FGB, VPS13A, EIF4HP1, PTAR1, PCDHGA11, CEP192, SETD2, IFNK, IGHV3-41, NBAS, MGA, AC000041.8, ITIH2, ZNF75A, LAMB1, RP11-155G14.5, DENND4C, AC005077.8,
SMCO2, NR2C2, UBR5, TPI1P4, USP24, RP11-241F15.1, GOLGB1, SPTAN1, GC, RP11-359E7.3, PHF3, F5, DDX6, ZFYVE9, RP11-731D1.1, COL12A1, UBR4, FSBP, MIA3, TASOR2, APOH, RALGAPA2, ZBTB37, RP11-521A24.1, EIF4BP8
